# amyloid-beta metabolic process

Organism: Homo sapiens
Source: Harmonizome dataset GO Biological Process Annotations 2023
Set type: biological process
Association: gene-biological process associations from curated gene annotations
Measurement: association by literature curation

The chemical reactions and pathways involving beta-amyloid, a glycoprotein associated with Alzheimer's disease, and its precursor, amyloid precursor protein (APP). (Gene Ontology, GO_0050435)

Genes (16):
- PSEN1 (presenilin 1)
- PSEN2 (presenilin 2)
- PSENEN (presenilin enhancer, gamma-secretase subunit)
- APH1A (aph-1A gamma-secretase subunit)
- IDE (insulin degrading enzyme)
- MME (membrane metalloendopeptidase)
- NAT8B (N-acetyltransferase 8B (putative, gene/pseudogene))
- APH1B (aph-1B gamma-secretase subunit)
- APEH (acylaminoacyl-peptide hydrolase)
- ACE (angiotensin I converting enzyme)
- ABCA7 (ATP binding cassette subfamily A member 7)
- BACE2 (beta-secretase 2)
- MGAT3 (beta-1,4-mannosyl-glycoprotein 4-beta-N-acetylglucosaminyltransferase)
- NCSTN (nicastrin)
- BACE1 (beta-secretase 1)
- DYRK1A (dual specificity tyrosine phosphorylation regulated kinase 1A)

Link: http://amigo.geneontology.org/amigo/term/GO_0050435
